Set: OCILY10
Species: Homo sapiens
Database: Harmonizome dataset CCLE Cell Line Gene CNV Profiles
Description: cell line derived from haematopoietic_and_lymphoid_tissue (Cancer Cell Line Encyclopedia)
Set type: cell line
Association: gene-cell line associations by copy number variation of gene across cell lines
Measurement: copy number variation by microarray

High copy number (373):
NPIPA1, ZNF665, MST1L, SIK2, COLCA1, BTG4, PPP2R1B, POU2AF3, POU2AF2, LAYN, ALG9, MIR34B, MIR34C, HOATZ, MIR4491, POU2AF1, LOC100132078, AASDHPPT, KBTBD3, MIR4274, MSANTD4, CASP4, FDX1, ACAT1, CUL5,
CARD18, GRIA4, RAB39A, CASP12, DLGAP1, SORCS2, FAM76B, CEP57, MTMR2, LOC643923, SLN, ELMOD1, ENDOD1, SRSF8, IZUMO1R, HEPHL1, CARD16, CASP1, SMCO4, SYNPO2, MED17, MIR1260B, JRKL, CCDC82, POGLUT3,
MIR4490, ARHGAP20, NPAT, ALKBH8, CWC15, KDM4D, KDM4E, JRKL-AS1, EXPH5, CASP5, MTNR1B, SESN3, TRIM64B, NOX4, GPR83, ANKRD49, MRE11, CARD17P, EED, GUCY1A2, PIWIL4, C11orf97, FUT4, AMOTL1, SEC24D,
SNORA8, SNORA1, SNORD5, SCARNA9, SNORA25, SNORD6, SNORA18, MIR1304, CEP295, SNORA40, TAF1D, SNORA32, BKGD, VSTM5, CCDC89, CREBZF, TMEM126A, TMEM126B, PICALM, CCDC83, DEUP1, TYR, UBTFL1, DDX10, ATM,
C11orf87, RDX, ZC3H12C, SLC36A4, FAT3, FOLH1B, TRIM77, MIR548AL, HIKESHI, NAALAD2, CHORDC1, TMEM135, C11orf65, MAML2, SLC35F2, LOC643733, FZD4, LOC100506368, OR7E2P, PRSS23, CCDC81, C4orf33, HSPA4L, PLK4, SLC25A31,
RAB38, GRM5-AS1, TNIP3, SYTL2, GRM5, PANX1, TRIM49C, INTU, CTSC, DDI1, FAT4, MIR2054, SLC7A11-AS1, LARP1B, PGRMC2, ABHD18, MIR4693, POU4F2, FGG, FGA, FGB, MFSD8, ME3, LRAT, RBM46,
DCHS2, PDGFD, LSM6, LINC01095, SLC10A7, PLRG1, SFRP2, ZNF827, TLR2, RNF175, ANXA2P1, MND1, FHDC1, MAP9, NPY2R, TTC29, MIR548T, ARFIP1, MMAA, C4orf51, TRIM2, TMEM131L, RNU6-34P, RNU6-33P, TIGD4,
MIR3140, TMEM154, MAB21L2, JADE1, EDNRA, GATB, ASIC5, TDO2, GUCY1B1, PRSS48, QRFPR, ARHGAP42, TMEM184C, MIR4453, MIR4453HG, MIR4799, FHIP1A, ABCE1, ANAPC10, GPR158, SMAD1, SNORD73A, SH3D19, DCLK2, OTUD4,
MIR3920, TRPC6, TLL1, GASK1B, PRMT9, ARPP21, FBXW7, RPS3A, ARHGAP10, FAM218A, TRIM61, TMEM192, TRIM60, ANGPTL5, SMIM31, TMEM144, MMP13, MSMO1, GK3, MIR578, LOC340017, FNIP2, GUCY1A1, APELA, C4orf46,
ETFDH, CTSO, CNTN5, MMP1, WTAPP1, MMP12, MMP3, MMP10, SPMIP2, MIR3688-1, MIR3688-2, DYNC2H1, HHIP-AS1, DCUN1D5, PPID, ANP32CP, RAPGEF2, HHIP, TKTL2, PGR, NPY5R, NPY1R, TMA16, MMP8, SCLT1,
CEP126, LOC100272216, RXFP1, GRIA2, ADAMTS7P1, GOLGA6L10, GTF2H2C, GTF2H2C_2, GLRB, KLHL2, MMP27, GUSBP5, DNAAF10, PNO1, CPE, NAF1, BIRC2, BIRC3, SMARCA5, TMEM123, BMP10, C1D, ARHGAP25, PLEK, CNRIP1,
PROKR1, PPP3R1, MARCHF1, FREM3, CFAP300, FBXO48, SNORA36C, NFU1, LOC100133920, GFPT1, GKN2, MIR3126, EYS, MMP7, GYPE, SPRN, PDGFC, MMP20, ANTXR1, ETAA1, GKN1, MEIS1-AS3, MIR4778, YAP1, RAB11FIP5,
EGR4, ACTG2, DUSP11, C2orf78, TPRKB, STAMBP, TGFA, TEX261, OR7E91P, ANKRD53, CD207, FIGLA, CLEC4F, ATP6V1B1, SNRNP27, AAK1, DGUOK, TACR1, MTHFD2, TET3, BOLA3-DT, MOB1A, BOLA3, LOC644838, HK2,
SEMA4F, EMX1, DYSF, ZNF638, CCT7, FBXO41, SPR, VAX2, ADD2, TLX2, LBX2, PCGF1, LBX2-AS1, WBP1, MRPL53, MOGS, CCDC142, TTC31, DQX1, POLE4, INO80B-WBP1, WDR54, C2orf81, INO80B, RTKN,
ASPRV1, MXD1, DOK1, M1AP, MIR556, SPATA46, NOTO, SMYD5, PRADC1, MIR5000, CYP26B1, SFXN5, SNRPG, PCYOX1, LOXL3, AUP1, HTRA2, TIMCC, TIA1, DCTN1-AS1, DCTN1, SLC4A5, DUSP12

Low copy number (472):
PKNOX2 SNORA14B TOMM20 GP2 KNOP1 GPRC5B NCAM1 MYCN MYCNOS MTARC2 DDX1 NSF BANK1 GK2 NAA11 PRDM8 NUDT4B LOC100131564 DR1 TMED5 CCDC18 DIPK1A RAB40C PAQR3 BMP2K
ABTB2 TYW1 BRIP1 FGF5 PCAT4 LINC00989 BMP3 RASGEF1B COQ2 HPSE ENOPH1 HNRNPDL TMEM150C LINC00575 MRPL1 CCNG2 IQCK SLC5A8 MTF2 OPCML ANXA3 ANTXR2 PRKG2 PLAC8 HELQ
MRPS18C GPAT3 ABRAXAS1 MIR575 R3HCC1L MIR4685 HPS1 MIR1287 CDC73 PIPSL SLC35G1 CCNI SEPTIN11 CNOT6L THAP9-AS1 THAP9 ART3 STBD1 NUP54 CXCL11 CXCL10 CXCL9 SCARB2 PPEF2 SDAD1
NAAA MIR4450 FRA10AC1 MARK2P9 MARCHF5 CYP2C8 USO1 PLCE1-AS1 CYP26A1 CYP26C1 TBC1D12 CEP55 HHEX CA10 NUDT9P1 TNKS2 PPP1R3C FGFBP3 BTAF1 CPEB3 PCGF5 RPP30 ANKRD1 NOC3L LINC01094
COPS4 SEC31A PYROXD2 WAPL HECTD2 EXOC6 HELLS MIR346 ZNF841 ACSM6 BLNK ENTPD1 CC2D2B LCOR LGI1 GOLGA7B MARVELD1 CRTAC1 C10orf62 ANKRD2 UBTD1 CXCL13 IFIT5 CYP2C19 FRAT1
FRAT2 LINC00502 FLJ37201 LINC00865 KIF20B OPALIN MIR4679-1 MIR4679-2 LINC00858 GPR15LG GHITM FAM47E-STBD1 LRIT2 LRIT1 CCNJ CDHR1 FAM110B TCTN3 DNTT MIR3157 NTM HTR7 ZNF518A AVPI1 MORN4
PI4K2A EXOSC1 PGAM1 HOGA1 ZDHHC16 FAM245A LIN54 OPN4 SHROOM3 MIR107 SLC16A12 MMS19 CYP2C9 HECTD2-AS1 GLUD1 FAM25A CYP2C18 KIR2DL1 RBP4 FFAR4 SLIT1-AS1 PANK1 ARHGAP19 CCSER2 ZBTB45
LMNTD1 SORBS1 GRID1-AS1 TM9SF3 RGR SFRP5 ZFYVE27 PDE6C IFIT1B IFIT1 SNCG ADIRF MMRN2 FAS FAS-AS1 CDKL2 ODAPH RCHY1 THAP6 LRRK1 NUTM2D ALDH18A1 FAM47E IFIT3 PDLIM1
LIPN HNRNPD STMN3 NBAS IFIT2 AGAP11 IDE KIF11 ANKRD22 ACTA2 STAMBPL1 LIPF LIPJ RRP12 G3BP2 LIPM KCNIP2 HPS6 MIR3158-1 MIR3158-2 KCNIP2-AS1 NPM3 OGA FGF8 FBXW4
POLL DPCD BMPR1A LBX1 LBX1-AS1 TLX1 TLX1NB TMPRSS2 PIK3AP1 RTEL1 RTEL1-TNFRSF6B MIR4492 UPK2 ERG ANKRD17 RPL23AP64 FOXR1 LOXL4 ARCN1 TCF7L2 DDX6 BTRC VPS11 H2AX C2CD2L
HMBS DPAGT1 HYOU1 SLC37A4 MIR3656 TRAPPC4 RPS25 TRIM28 CENATAC MIR4678 TTC36 TMEM25 TREH PHLDB1 CXCR5 BCL9L MIR146B SORCS1 PPRC1 NOLC1 LDB1 ELOVL3 PITX3 NLRX1 ABCG4
NHERF4 HINFP MYOF CHMP2A UBE2M MINPP1 RNLS MPZL2 CD3E CD3D UBE4A CD3G ATP5MG LOC100131626 IFT46 C10orf95-AS1 C10orf95 LDB3 PSD NFKB2 FBXL15 SLC68A1 CUEDC2 ARMH3 ARHGAP19-SLIT1
DRC12 MPZL3 SCN4B MIR100 MIRLET7A2 HPF1 MZF1 TLL2 PLCE1 CBR4 ODF4 THY1 C1QTNF5 MFRP RNF26 USP2-AS1 USP2 SCN2B SCD5 IL10RA MCAM MIR4493 FRAS1 HSPA8 BSX
LOC341056 CRTAM CLMP FXYD6 GBF1 ANXA10 DDX60 SH3RF1 LOC100131691 MIR5688 BACE1-AS BACE1 CEP164 AADAT RNF214 OR8D4 OR6X1 OR6T1 OR4D5 OR10S1 JAML VWA5A KMT2A OR8G2P SHANK2
JHY FXYD2 FXYD6-FXYD2 MIR125B1 BLID CBL TMEM225 DDX60L CYTOR RIMBP2 CENPBD2P OR6M1 CFAP299 TRIM29 HSP90AA6P SHLD2 OAF ZNF202 OR10G9 OR10G4 OR10G7 OR8B3 OR8B2 OR8D2 OR8B8
OR10G8 OR8G5 OR8G1 OR8D1 OR8B4 PANX3 FYRD1 SIAE OR8B12 OR8A1 CCDC158 TBCEL TLCD5 SC5D PAPSS2 APOA4 LIPK LOC649133 PCSK7 TAGLN LOC100652768 LOC100506122 NEK1 MFAP3L ROBO4
SPA17 HEPACAM HEPN1 MIR100HG ESAM NRGN VSIG2 SIK3-IT1 CH25H TMPRSS13 POU2F3 ROBO3 APOC3 APOA5 ZPR1 SIDT2 GPR139 CCDC15 CLCN3 LOC439994 MSANTD2 NECTIN1 TMPRSS4 LIPA APOA1
BUD13 TMEM218 HPSE2 HMGB2 SCRG1 SAP30 GRAMD1B ATAD1 SLIT1 PAFAH1B2 TECTA TXNRD1 EID3 ADAM29 CFL1P1 TEX12 PIH1D2 IL18 NKAPD1 PLEKHA5 LCE1D FDXACB1 CRYAB C11orf52 DLAT
DIXDC1 HSPB2 HSPB2-C11orf52 HAND2-AS1 HAND2 GLRA3 MIR4276 CEP44 FBXO8 IL1RAP BCO2 SDHD PLET1 TIMM8B SIK3 PTS CFAP68 HPGD SLC37A2 LINC00900 FEZ1 LINC01088
